Compound: PD233537
Species: Homo sapiens
Database: Probes & Drugs

Targets (5):
- ALDH1A1 (aldehyde dehydrogenase 1 family member A1): biochemical pActivity 4.6
- KDM4E (lysine demethylase 4E): biochemical pActivity 4.55
- KMT2A (lysine methyltransferase 2A): biochemical pActivity 4.5
- LMNA (lamin A/C): biochemical pActivity 7.45
- MEN1 (menin 1): biochemical pActivity 4.5
